# ionic stress resistance: decreased (potassium chloride | sodium chloride)

Organism: Saccharomyces cerevisiae S288C
Source: Saccharomyces Genome Database phenotype annotations

Genes whose perturbation gives this phenotype (1):
- BMH1 (14-3-3 family protein BMH1): null, classical genetics PMID:22484491

Parent terms: is a ionic stress resistance: decreased
